HSF5 (heat shock transcription factor 5)
Homo sapiens, ChEA3 tissue library, fibroblast

Content: genes co-expressed with the factor in samples of this tissue

Co-expressed genes (300):
TRIM64DP, B3GALNT2P1, RP11-166N6.3, RP11-428I12.1, RP4-576H24.2, RBP3, TMEM207, OR52P1, VN1R7P, GJA8, ZNF847P, DDX39AP1, OR11G2, PRAMEF29P, CDY15P, OR52K1, IGHV3-79, OR2U1P, NMNAT1P1, RP11-169K19.1, IGHV3-63, AC005794.1, RP11-169D4.3, AC073091.2, RP11-588F10.1,
RP11-134L4.2, RP11-928F19.3, CTD-2593A12.2, IGHVIII-26-1, RARRES2P6, RP11-211N8.6, TRIM51DP, OR4B2P, RP11-43A1.1, TRBV5-7, IGHVIII-76-1, RP11-632K21.6, DPPA5P1, RPS28P8, SOX5P1, RP11-511P7.4, PGAM1P13, OR5AP2, RP11-520H14.1, RP1-139D8.6, RP11-204E4.4, VN1R74P, NOS2P1, RP11-20E23.1, RP11-308N19.5,
GAPDHP16, RP1-73A14.2, RP11-529P9.1, HMGB3P16, RP11-179H18.8, OR13D1, AC007322.1, CD1A, RP11-436P7.1, LEUTX, RP11-336N8.1, RP11-68D16.1, ANKRD62P1, NLRP9P1, OR1E3, OR5H6, IFNA14, RP11-269M20.2, CXADRP2, AC092162.2, ZDHHC20P2, RAB28P4, RP11-536C10.17, FXYD6P2, AC005033.6,
MTCO1P54, PRY2, AGGF1P9, PRY, RP11-652G5.1, GCNT1P4, VENTXP3, NCSTNP1, NTF6B, TMEM202, RP11-80F22.16, AC144838.3, FRG2JP, PRAMEF32P, WFDC9, GIMAP3P, TMEM225, CSF2RBP1, RP11-643N23.1, MTND5P4, RP11-547L9.1, RP11-75N20.2, KRTAP25-1, IGKV1OR1-1, SLC47A1P1,
RP11-40H19.1, FFAR3, RP11-383B24.3, RP1-261G23.4, VN2R10P, TBC1D3P3, OR11J5P, RP11-80F22.8, RP11-676F20.2, RP1-69B13.2, RP11-10F11.2, RPSAP22, RP5-874C20.6, HMHB1, RPL23AP56, CTBP2P3, MRPS18CP4, CTD-2117L12.3, OR4K6P, C1DP5, RP11-96C23.12, CYP2C44, TAAR7P, PRYP6, COX6CP4,
RP11-701B6.1, CTD-2537L20.1, LELP1, C3orf85, OOSP1, RBMY1A3P, VN1R8P, USP9YP19, AF241726.2, DEFB107B, RP11-690I21.3, OR2J1, RP11-382A18.3, H3P41, RP11-51I5.1, CIMIP7, RP11-101E19.7, COX6B1P6, RP11-348M3.6, FAM25EP, E2F4P1, LYZL4, PRELID3BP1, RP11-109G23.1, RP11-191A15.1,
RP11-463J7.3, FTH1P25, CTD-2144E22.11, XXBAC-BPGBPG34I8.1, CTD-2183H9.3, IGHVII-74-1, CTC-457E21.10, PDE6H, RP11-553L6.3, PSMB11, PCDHA14, KRTAP3-4P, FAM218BP, RP11-136I13.2, PRMT5P1, OR7E111P, RP11-38J22.2, IGHV3-33-2, SRIP3, RNASE12, PPP3R2, ATP5MGP5, DYTN, DEFB108B, RP11-148O7.2,
PEBP1P3, RP11-183E9.2, PSMC1P6, KRT36, RP11-114H7.2, RP13-492C18.2, RP11-296C13.1, HMGN1P11, MUC22, HIGD1AP12, RNASEH1P2, FAM197Y6, RP5-964H19.4, VN1R70P, CT476828.11, CT476828.22, ATP5MGP7, RP11-123M21.2, CTD-2535P7.2, SIGLEC17P, PHB1P1, FAM90A28P, RP11-460B17.1, SALL4P7, OR51B2,
AMMECR1LP1, CYCTP, HMGB3P27, RP11-517B11.6, CTD-3105H18.5, SPMIP7, OR8K4P, RP11-696N14.3, RP11-280K24.6, SSX14P, CTD-2593A12.3, WFDC10A, RP11-44I10.5, LILRP2, ABCB11, RP11-536C10.22, TRIM49D1, CTD-2535P7.1, OR5M14P, PYDC1, RP11-528A10.1, IGKV2-29, OR4A11P, AC087499.7, SCGB1A1,
DEFB107A, MED15P7, GYG1P3, HNRNPRP2, CTD-2089O24.2, LLPAC-136A2.1, RP11-841C19.4, RP11-600G3.1, RP11-643N23.2, OR8K1, IGHV3-30-2, RP11-223J15.2, RP11-231E6.3, OR5BP1P, NPPA, AC018696.1, RP4-717M23.2, AC010141.8, C12orf42, LL0XNC01-220B11.1, IGKV2D-19, RP11-219H23.1, MTND1P6, GOLGA6D, AC017035.2,
NXT1P1, RP11-31H5.1, RP6-159A1.2, RSL24D1P3, ATP5MC1P7, CCND3P1, RP11-544M22.3, TKTL1, VN1R12P, CH17-124M20.1, RP11-420O16.2, MTND1P27, CTD-2206N4.5, CTC-523E23.10, DMP1, DLGAP2, RP11-288C17.1, KRT8P18, RP11-747H7.1, CH17-78J1.1, GOLGA6C, KRT8P48, USP9YP29, DMRTC2, SLC28A1,
OR5B3, RP11-632K21.7, RBMY2XP, RP11-163O19.10, RP1-97D16.1, CARS1P1, RP11-216L13.21, AC093787.1, ASS1P10, RP11-347C12.8, EIF5P2, HMGN1P20, CD48, CDY18P, RBMY1D, GRAMD4P4, TRIM51EP, TRIM49, NEK2P4, OR7L1P, RP1-276J11.2, RP11-512G4.1, TERF1P3, DEFB108E, SLC25A1P1
